Organism: Homo sapiens
Source: Enrichr library Orphanet Augmented 2021
Set type: genes associated with a disease
Resource: http://www.orphadata.org/

Genes (101):
ANKRD55, ANXA2R, ARMH2, ARPC5, B9D2, BCDIN3D, BID, C19orf38, C3orf62, C3orf86P, C9orf78, CASS4, CBX3P2, CDKN2D, CEP19, CIDECP1, CKLF, CMTM2, CNEP1R1, CNR2, CRLF3, CSF2RBP1, CXCR2, CXorf38, CYRIB,
DCK, DSTNP2, DUSP18, DUSP28, EID2B, FAAP24, FBXO48, FDXACB1, FFAR2, FLT1P1, FRAT1, GRB2, HARBI1, HCG27, HRH4, ICAM3, IGFLR1, INIP, ISY1, KLRG1, LYSMD2, MED31, MEFV, METTL4, MOB3A,
MORN3, MSL3, MTCO3P5, NLRP12, NLRP9P1, NRBF2, OR10AA1P, OR52K3P, ORAI2, PADI4, PIGB, PIGBOS1, PIGX, PIK3CD, PIP4K2A, PPP2R3C, PROK2, QTGAL, RABIF, RGS19, RNF24, ROPN1L, RPL12P27, SAXO6, SCLT1,
SCNM1, SEPTIN14, SHLD1, SIRPD, SLC25A53, SLC26A8, SMAP2, SNX11, ST20, STK4, SVBP, TAF12, TATDN3, TCEANC, TIGD3, TREML2, TSPAN16, TTC16, TXNL4B, VCF1, ZC3H10, ZNF2, ZNF200, ZNF230, ZNF487,
ZNF815P

Gene list: Obesity due to CEP19 deficiency ORPHA:397615
